Organism: Schizosaccharomyces pombe
Source: Gene Ontology annotations
Aspect: biological process
Evidence codes: IBA biological aspect of ancestor; IDA direct assay; ISS sequence or structural similarity

Genes annotated directly (2):
- dnf2 (phospholipid-transporting ATPase): involved in, IDA PMID:30530492
- rft1: involved in, ISS; IBA

GO term: glycolipid translocation
The translocation, or flipping, of glycolipid molecules from one monolayer of a membrane bilayer to the opposite monolayer.
Identifier: GO:0034203
Parent terms: is a lipid translocation; is a glycolipid transport
